chromatin DNA binding
Sus scrofa, Gene Ontology annotations

Binding to DNA that is assembled into chromatin.

Identifier: GO:0031490
Parent terms: is a DNA binding; is a chromatin binding
Child terms with annotated genes: nucleosomal DNA binding (15); chromatin loop anchoring activity (2)
Aspect: molecular function
Evidence codes: IBA biological aspect of ancestor; IEA electronic annotation; ISS sequence or structural similarity

Genes annotated directly (2):
- PPARGC1A (PPARG coactivator 1 alpha): enables, ISS; IEA
- STAT3 (signal transducer and activator of transcription 3): enables, ISS

Genes annotated directly: enables, IEA (37):
APEX1, ATOH1, CEBPA, DHX9, FOXC2, FOXO3, GATA1, GLI2, GRHL1, H1-0, H1-3, H2AZ1, HDAC3, HSF1, INSM1, LOC102165761, MACROH2A1, MACROH2A2, MYOD1, MYOG, NEUROG3, NOTCH1, NR1H3, OGT, PER1,
PITX2, POU5F1, PRDM14, RARA, RELA, RXRA, RXRB, SIRT6, SRF, TBR1, VAX1, VAX2

Genes annotated directly: enables, IBA (16):
- ATRX (ATRX chromatin remodeler)
- CREBBP (CREB binding protein)
- HR (HR lysine demethylase and nuclear receptor corepressor)
- JMJD1C (jumonji domain containing 1C)
- KDM3A (lysine demethylase 3A)
- KDM3B (lysine demethylase 3B)
- KDM6B (lysine demethylase 6B)
- LEMD2 (LEM domain nuclear envelope protein 2)
- POLE3 (DNA polymerase epsilon 3, accessory subunit)
- PWP1 (PWP1 homolog, endonuclein)
- SBNO1 (strawberry notch homolog 1)
- SBNO2 (strawberry notch homolog 2)
- TOX2 (TOX high mobility group box family member 2)
- TOX3 (TOX high mobility group box family member 3)
- TOX4 (TOX high mobility group box family member 4)
- WBP2 (WW domain binding protein 2)

Genes annotated directly: enables, IBA; IEA (4):
EP300, KDM6A, SUZ12, TOX

Further genes annotated to more specific terms (15):
- HMGN4 (high mobility group nucleosomal binding domain 4)
- RCC1 (regulator of chromosome condensation 1)
- A0A8W4FHB9
- AHDC1 (AT-hook DNA binding motif containing 1)
- HMGN2 (high mobility group nucleosomal binding domain 2)
- H3-3A (H3.3 histone A)
- H1-7 (H1.7 linker histone)
- H1-8 (H1.8 linker histone)
- A0A287A617
- H1-6 (H1.6 linker histone, cluster member)
- HMGN3 (high mobility group nucleosomal binding domain 3)
- HMGN1 (high mobility group nucleosome binding domain 1)
- A0A287AM16
- MSL2 (MSL complex subunit 2)
- HMGA2 (high mobility group AT-hook 2)
